PRMT1 (Homo sapiens): relations recorded in curated interaction databases (part 1 of 2)

PRMT1 interacts with AAR2 (BioGRID) [PMID 28515276]; AARS1 (BioGRID) [PMID 34728620]; ABCF1 (BioGRID) [PMID 34728620]; ACAD11 (BioGRID) [PMID 34728620]; ACAP2 (BioGRID) [PMID 34728620]; ACE2 (BioGRID) [PMID 36057605]; ACLY (BioGRID) [PMID 22863883, 34728620]; ACP1 (BioGRID) [PMID 28675297]; ACTB (BioGRID) [PMID 34728620]; ACTL6A (BioGRID) [PMID 34728620]; ACTR1A (BioGRID) [PMID 35831314]; ADAR (BioGRID) [PMID 34728620]; ADRM1 (BioGRID) [PMID 34619150]; AGR2 (BioGRID) [PMID 30575818]; AHCY (IntAct/BioGRID) [PMID 28877994, 34728620]; AIFM1 (BioGRID) [PMID 34728620]; AKAP8 (BioGRID) [PMID 34728620]; AKAP8L (BioGRID) [PMID 34728620]; ALB (BioGRID) [PMID 34728620]; ALDH18A1 (BioGRID) [PMID 34728620]; ALG13 (BioGRID) [PMID 34728620]; ALYREF (IntAct/BioGRID) [PMID 30833792, 33961781, 34728620]; AMBRA1 (BioGRID) [PMID 34728620]; ANGEL2 (BioGRID) [PMID 34728620]; ANKFY1 (BioGRID) [PMID 34728620].
PRMT1 interacts with ANLN (BioGRID) [PMID 34728620]; ANXA2 (BioGRID) [PMID 34728620]; API5 (BioGRID) [PMID 34728620]; AQR (BioGRID) [PMID 34728620]; AR (BioGRID/HPRD) [PMID 11050077, 35785414]; ARHGAP32 (BioGRID) [PMID 34728620]; ARHGEF2 (BioGRID) [PMID 34728620]; ARMC8 (BioGRID) [PMID 34728620]; ARPC3 (IntAct/BioGRID/HPRD) [PMID 16169070]; ARRB2 (IntAct/BioGRID) [PMID 17620599]; ASH2L (BioGRID) [PMID 21285357]; ASNS (BioGRID) [PMID 34728620]; ASXL2 (BioGRID) [PMID 36180891]; ASXL3 (BioGRID) [PMID 36180891]; ATF1 (BioGRID) [PMID 11850402, 12183049, 16169070, 25192599, 25810899, 34728620]; ATG101 (BioGRID) [PMID 35271311]; ATG13 (BioGRID) [PMID 35271311]; ATG3 (BioGRID) [PMID 35271311]; ATG4B (BioGRID) [PMID 35271311]; ATP5F1A (BioGRID) [PMID 34728620]; ATP5F1B (BioGRID) [PMID 34728620]; ATXN2 (BioGRID) [PMID 34728620]; ATXN2L (BioGRID) [PMID 34728620]; ATXN3 (BioGRID) [PMID 30455355]; AXIN1 (IntAct/BioGRID) [PMID 21242974].
PRMT1 interacts with BCLAF1 (IntAct/BioGRID) [PMID 26496610, 34728620]; BIRC3 (BioGRID) [PMID 30948266]; BMS1 (BioGRID) [PMID 34728620]; BRCA1 (BioGRID) [PMID 20614009, 26831064]; BRD4 (BioGRID) [PMID 32416067]; BTF3 (BioGRID) [PMID 33644029]; BTG1 (BIND/BioGRID/HPRD) [PMID 8663146, 11856371, 14734530, 15674337]; BTG2 (BioGRID/HPRD) [PMID 8663146, 11856371, 16782888]; BYSL (BioGRID) [PMID 34728620]; C1QBP (BioGRID/HPRD) [PMID 14583623, 34728620, 35831314]; C2orf49 (BioGRID) [PMID 34728620]; C4orf17 (IntAct/BioGRID) [PMID 23455924]; C8orf33 (BioGRID) [PMID 34728620]; CA2 (BioGRID) [PMID 34728620]; CAD (BioGRID) [PMID 34728620]; CAMSAP3 (BioGRID) [PMID 34728620]; CAND1 (IntAct/BioGRID) [PMID 21145461]; CAPRIN1 (BioGRID) [PMID 12183049, 34728620]; CAPZA1 (BioGRID) [PMID 34728620]; CAPZB (BioGRID) [PMID 34728620, 35271311]; CARM1 (BioGRID) [PMID 34728620]; CAT (BioGRID) [PMID 34728620]; CBS (BioGRID) [PMID 34728620]; CC2D1B (BioGRID) [PMID 35831314]; CCAR2 (BioGRID) [PMID 34728620].
PRMT1 interacts with CCDC6 (BioGRID) [PMID 34728620]; CCDC88A (BioGRID) [PMID 34728620]; CCDC88C (BioGRID) [PMID 34728620]; CCDC9 (BioGRID) [PMID 34728620]; CCNF (BioGRID) [PMID 36114006]; CCT2 (BioGRID) [PMID 34728620]; CCT3 (BioGRID) [PMID 34728620]; CCT4 (BioGRID) [PMID 34728620]; CCT5 (BioGRID) [PMID 34728620]; CCT6A (BioGRID) [PMID 34728620]; CCT7 (BioGRID) [PMID 34728620]; CCT8 (BioGRID) [PMID 34728620]; CDC25B (BioGRID) [PMID 27432908, 28675297]; CDC37 (IntAct/BioGRID) [PMID 21900206, 32296183, 34728620]; CDC5L (BioGRID) [PMID 34728620]; CDC73 (BioGRID) [PMID 34728620]; CDCA5 (BioGRID) [PMID 31010829]; CDK2 (BioGRID) [PMID 21319273]; CDKN2AIP (BioGRID) [PMID 34728620]; CELF1 (BioGRID) [PMID 29395067]; CEP162 (IntAct/BioGRID) [PMID 23455924]; CEP170 (BioGRID) [PMID 34728620]; CERK (IntAct/BioGRID) [PMID 26496610]; CFLAR (BioGRID) [PMID 30736843]; CFTR (IntAct) [PMID 31324722, 36012204].
PRMT1 interacts with CHERP (BioGRID) [PMID 34728620]; CHTOP (IntAct/BioGRID) [PMID 19858291, 22872859, 25284789, 33643786, 33961781, 34728620]; CIRBP (IntAct/BioGRID/HPRD) [PMID 11850402, 16879614, 28514442, 33961781]; CIZ1 (BioGRID) [PMID 34728620]; CKAP5 (BioGRID) [PMID 34728620]; CLASP2 (BioGRID) [PMID 34728620]; CLK2 (IntAct/BioGRID) [PMID 32707033]; CLK3 (IntAct/BioGRID) [PMID 23602568, 32707033]; CLNS1A (BioGRID) [PMID 34728620, 35831314]; CLPX (BioGRID) [PMID 34728620]; CLTC (BioGRID) [PMID 34728620]; CNBP (IntAct) [PMID 24726729]; CNOT8 (BioGRID) [PMID 17264152]; CNP (BioGRID) [PMID 34728620]; COIL (IntAct/BioGRID/HPRD) [PMID 16713569]; COP1 (BioGRID) [PMID 37689310]; COPRS (BioGRID) [PMID 34728620]; COPS7B (BioGRID) [PMID 22863883]; CORO1C (BioGRID) [PMID 34728620]; CPSF1 (BioGRID) [PMID 34728620]; CPSF2 (BioGRID) [PMID 35831314]; CPSF6 (BioGRID) [PMID 34728620]; CPSF7 (BioGRID) [PMID 34728620]; CRNKL1 (BioGRID) [PMID 34728620]; CRY2 (BioGRID) [PMID 25756610].
PRMT1 interacts with CS (BioGRID) [PMID 34728620]; CSDE1 (BioGRID) [PMID 34728620]; CSNK1E (BioGRID) [PMID 34728620]; CSNK2A2 (IntAct/BioGRID) [PMID 23455922, 34728620, 35271311]; CSNK2B (BioGRID) [PMID 34728620]; CTBP1 (IntAct) [PMID 31041561]; CTPS1 (BioGRID) [PMID 26344197]; CTSD (BioGRID) [PMID 34728620]; CTTN (IntAct/BioGRID) [PMID 28877994, 34728620]; CUL1 (BioGRID) [PMID 28883095]; CUL2 (IntAct/BioGRID) [PMID 21145461]; CUL3 (IntAct/BioGRID) [PMID 21145461, 35563538]; CUL7 (BioGRID) [PMID 24711643]; CYLD (BioGRID) [PMID 27591049]; DARS1 (BioGRID) [PMID 34728620]; DAXX (IntAct/BioGRID) [PMID 16879614, 23455924]; DAZL (BioGRID) [PMID 29395067]; DBN1 (BioGRID) [PMID 34728620]; DBR1 (BioGRID) [PMID 34728620]; DCAF16 (IntAct/BioGRID) [PMID 23455924]; DCAF7 (BioGRID) [PMID 37689310]; DCAF8 (IntAct/BioGRID) [PMID 23455924]; DCD (BioGRID) [PMID 34728620]; DCP1A (BioGRID) [PMID 29395067]; DCTN2 (BioGRID) [PMID 34728620].
PRMT1 interacts with DCTN4 (BioGRID) [PMID 35831314]; DDB1 (BioGRID) [PMID 34728620]; DDX1 (BioGRID) [PMID 34728620]; DDX17 (BioGRID) [PMID 34728620]; DDX20 (BioGRID) [PMID 34728620]; DDX21 (BioGRID) [PMID 34728620]; DDX23 (BioGRID) [PMID 34728620]; DDX39A (BioGRID) [PMID 32393512]; DDX39B (BioGRID) [PMID 34728620]; DDX3X (BioGRID) [PMID 34728620]; DDX42 (BioGRID) [PMID 34728620]; DDX5 (BioGRID) [PMID 34728620]; DDX6 (BioGRID) [PMID 34728620]; DGCR8 (BioGRID) [PMID 24778252]; DHX15 (BioGRID) [PMID 34728620]; DHX30 (BioGRID) [PMID 34728620]; DHX9 (IntAct/BioGRID/HPRD) [PMID 11850402, 15084609, 34728620, 35271311]; DIS3 (BioGRID) [PMID 34728620]; DISC1 (BioGRID) [PMID 34728620]; DKC1 (BioGRID) [PMID 34728620]; DLAT (BioGRID) [PMID 34728620]; DLST (BioGRID) [PMID 34728620]; DNAJA2 (BioGRID) [PMID 34728620, 35831314]; DNAJC7 (BioGRID) [PMID 34728620]; DNM1L (IntAct/BioGRID) [PMID 29128334].
PRMT1 interacts with DPF2 (BioGRID) [PMID 28533407]; DR1 (IntAct) [PMID 32814053]; DSG1 (BioGRID) [PMID 34728620]; DSP (BioGRID) [PMID 34728620]; DUSP23 (BioGRID) [PMID 28675297]; DYNLT1 (IntAct/BioGRID) [PMID 27173435]; E2F4 (BioGRID) [PMID 35253629]; E2F7 (BioGRID) [PMID 34728620]; EEF1A1 (BioGRID) [PMID 34728620]; EEF1D (BioGRID) [PMID 34728620]; EEF1G (BioGRID) [PMID 34728620]; EEF2 (BioGRID) [PMID 34728620]; EFTUD2 (BioGRID) [PMID 28515276, 34728620]; EGLN3 (BioGRID) [PMID 26972000]; EIF1B (IntAct) [PMID 17353931]; EIF2AK2 (BioGRID) [PMID 34728620]; EIF2S2 (BioGRID) [PMID 34728620]; EIF2S3 (BioGRID) [PMID 34728620]; EIF3A (BioGRID) [PMID 34728620]; EIF3B (BioGRID) [PMID 34728620]; EIF3C (BioGRID) [PMID 34728620]; EIF3D (BioGRID) [PMID 34728620, 35271311]; EIF3E (BioGRID) [PMID 34728620]; EIF3F (BioGRID) [PMID 34728620]; EIF3I (BioGRID) [PMID 34728620].
PRMT1 interacts with EIF3L (BioGRID) [PMID 34728620]; EIF4A1 (BioGRID) [PMID 18700728, 34728620]; EIF4A3 (IntAct/BioGRID) [PMID 23084401, 34728620]; EIF4B (BioGRID) [PMID 29228324, 34728620]; EIF4ENIF1 (BioGRID) [PMID 29395067]; EIF4G1 (BioGRID) [PMID 34728620]; ELAVL1 (BioGRID) [PMID 29395067, 34728620]; EMC8 (BioGRID) [PMID 35271311]; EMC9 (BioGRID) [PMID 35271311]; EMD (BioGRID) [PMID 34728620]; ENO1 (BioGRID) [PMID 34728620]; ENY2 (BioGRID) [PMID 35271311]; EP300 (BioGRID) [PMID 18280497, 28883095, 30110629, 33742100]; EPB41L3 (BioGRID) [PMID 34728620]; EPRS1 (BioGRID) [PMID 34728620]; ERH (IntAct/BioGRID) [PMID 20360068, 33961781]; ESR1 (IntAct/BioGRID/HPRD) [PMID 11050077, 23403292, 31527615]; ESR2 (BioGRID) [PMID 29509190]; ETFB (BioGRID) [PMID 34728620]; EWSR1 (IntAct/BioGRID) [PMID 16879614, 18320585, 23455924, 34728620]; EXOSC10 (BioGRID) [PMID 34728620]; EXOSC2 (BioGRID) [PMID 34728620]; EXOSC4 (BioGRID) [PMID 34728620]; EXOSC6 (BioGRID) [PMID 34728620]; EXOSC8 (BioGRID) [PMID 34728620].
PRMT1 interacts with EXOSC9 (BioGRID) [PMID 34728620]; EYA4 (BioGRID) [PMID 28675297]; EZH2 (BioGRID) [PMID 34619150]; FABP5 (BioGRID) [PMID 34728620]; FAM120A (BioGRID) [PMID 34728620]; FAM120B (BioGRID) [PMID 34728620]; FAM120C (BioGRID) [PMID 29395067]; FAM83D (IntAct/BioGRID) [PMID 23455924]; FAM98A (BioGRID) [PMID 34728620]; FAM98B (IntAct/BioGRID) [PMID 28040436, 34728620]; FAM9A (IntAct/BioGRID) [PMID 23455924]; FARSB (BioGRID) [PMID 34728620]; FASN (BioGRID) [PMID 34728620]; FBL (IntAct/BioGRID/HPRD) [PMID 14583623, 16157300, 17925405, 29568061]; FBXL17 (BioGRID) [PMID 28883095]; FBXO7 (IntAct/BioGRID) [PMID 26496610, 27503909]; FBXW7 (BioGRID) [PMID 29346117]; FGD5 (BioGRID) [PMID 33762435]; FGF2 (BioGRID/HPRD) [PMID 10652299]; FH (BioGRID) [PMID 34728620]; FIP1L1 (BioGRID) [PMID 34728620]; FLII (BioGRID/HPRD) [PMID 14966289, 35831314]; FLNA (BioGRID) [PMID 34728620]; FLNB (BioGRID) [PMID 34728620]; FLNC (BioGRID) [PMID 34728620].
PRMT1 interacts with FMR1 (BioGRID) [PMID 29395067, 34728620]; FN1 (IntAct/BioGRID) [PMID 19738201]; FNTA (IntAct/BioGRID) [PMID 24981860]; FOXC1 (BioGRID) [PMID 34551306]; FOXRED1 (BioGRID) [PMID 34728620]; FRYL (BioGRID) [PMID 34728620]; FTSJ1 (IntAct) [PMID 17353931]; FUBP1 (BioGRID) [PMID 34728620]; FUBP3 (BioGRID) [PMID 34728620]; FUS (IntAct/BioGRID/HPRD) [PMID 11850402, 12183049, 16169070, 23152885, 25192599, 25810899 and 1 more]; FXR1 (IntAct/BioGRID) [PMID 21653829, 29395067, 34728620]; G3BP1 (BioGRID) [PMID 26777405, 29395067, 34728620]; G3BP2 (BioGRID) [PMID 34728620]; GABARAPL1 (IntAct) [PMID 20562859]; GABARAPL2 (IntAct) [PMID 20562859]; GAN (BioGRID) [PMID 26460568]; GAPDH (BioGRID) [PMID 34728620]; GAPVD1 (BioGRID) [PMID 35831314]; GAR1 (BioGRID) [PMID 26344197, 33961781]; GART (BioGRID) [PMID 34728620]; GAS7 (IntAct) [PMID 26766589]; GBF1 (BioGRID) [PMID 31519766]; GEMIN4 (BioGRID) [PMID 34728620]; GFI1 (BioGRID) [PMID 31289136]; GIGYF2 (BioGRID) [PMID 34728620, 35831314].
PRMT1 interacts with GLI1 (BioGRID) [PMID 26762411]; GLYR1 (BioGRID) [PMID 34728620]; GNB1L (BioGRID) [PMID 34728620]; GNL3 (BioGRID) [PMID 34728620]; GNPDA1 (HPRD) [PMID 12529443]; GOLGA3 (BioGRID) [PMID 34728620]; GOLGA4 (BioGRID) [PMID 35831314]; GPATCH2L (IntAct/BioGRID) [PMID 23455924]; GRHL3 (IntAct/BioGRID) [PMID 23455924]; GRIP1 (BioGRID) [PMID 17426288]; GRWD1 (BioGRID) [PMID 29991511, 34728620]; GTF2I (BioGRID) [PMID 34728620]; GTPBP4 (BioGRID) [PMID 34728620]; H1-10 (BioGRID) [PMID 34728620]; H1-3 (BioGRID) [PMID 34728620]; H3C1 (BioGRID) [PMID 22451921]; H3C10 (BioGRID) [PMID 22451921]; H3C11 (BioGRID) [PMID 22451921]; H3C12 (BioGRID) [PMID 22451921]; H3C2 (BioGRID) [PMID 22451921]; H3C3 (BioGRID) [PMID 22451921]; H3C4 (BioGRID) [PMID 22451921]; H3C6 (BioGRID) [PMID 22451921]; H3C7 (BioGRID) [PMID 22451921]; H3C8 (BioGRID) [PMID 22451921].
PRMT1 interacts with H4C1 (IntAct/DIP/BioGRID) [PMID 11387442, 12704081, 15911693, 17043108, 17264152, 17426288 and 5 more]; H4C11 (IntAct/DIP/BioGRID) [PMID 11387442, 12704081, 15911693, 17043108, 17264152, 17426288 and 5 more]; H4C12 (IntAct/DIP/BioGRID) [PMID 11387442, 12704081, 15911693, 17043108, 17264152, 17426288 and 5 more]; H4C13 (IntAct/DIP/BioGRID) [PMID 11387442, 12704081, 15911693, 17043108, 17264152, 17426288 and 5 more]; H4C14 (IntAct/DIP/BioGRID) [PMID 11387442, 12704081, 15911693, 17043108, 17264152, 17426288 and 5 more]; H4C15 (IntAct/DIP/BioGRID) [PMID 11387442, 12704081, 15911693, 17043108, 17264152, 17426288 and 5 more]; H4C16 (IntAct/DIP/BioGRID) [PMID 11387442, 12704081, 15911693, 17043108, 17264152, 17426288 and 5 more]; H4C2 (IntAct/DIP/BioGRID) [PMID 11387442, 12704081, 15911693, 17043108, 17264152, 17426288 and 5 more]; H4C3 (IntAct/DIP/BioGRID) [PMID 11387442, 12704081, 15911693, 17043108, 17264152, 17426288 and 5 more]; H4C4 (IntAct/DIP/BioGRID) [PMID 11387442, 12704081, 15911693, 17043108, 17264152, 17426288 and 5 more]; H4C5 (IntAct/DIP/BioGRID) [PMID 11387442, 12704081, 15911693, 17043108, 17264152, 17426288 and 5 more]; H4C6 (IntAct/DIP/BioGRID) [PMID 11387442, 12704081, 15911693, 17043108, 17264152, 17426288 and 5 more]; H4C8 (IntAct/DIP/BioGRID) [PMID 11387442, 12704081, 15911693, 17043108, 17264152, 17426288 and 5 more]; H4C9 (IntAct/DIP/BioGRID) [PMID 11387442, 12704081, 15911693, 17043108, 17264152, 17426288 and 5 more]; HABP4 (IntAct/BioGRID/HPRD) [PMID 16169070, 16879614]; HADHB (BioGRID) [PMID 34728620]; HDAC1 (BioGRID) [PMID 34619150, 34728620, 35831314]; HDAC2 (BioGRID) [PMID 35831314]; HDAC5 (BioGRID) [PMID 21081666]; HDAC6 (BioGRID) [PMID 34728620]; HDLBP (BioGRID) [PMID 36244648]; HDX (BioGRID) [PMID 34728620]; HLA-C (IntAct) [PMID 17353931]; HMGA2 (IntAct) [PMID 16293633]; HNF4A (BIND/BioGRID) [PMID 14988562, 17052457].
PRMT1 interacts with HNRNPA1 (BioGRID/HPRD) [PMID 8288564, 8663146, 17264152, 17643375, 19101556, 25324306 and 2 more]; HNRNPA2B1 (BioGRID) [PMID 34728620]; HNRNPA3 (BioGRID) [PMID 16879614, 34728620]; HNRNPAB (BioGRID) [PMID 34728620]; HNRNPC (BioGRID) [PMID 34728620]; HNRNPD (BioGRID) [PMID 34728620]; HNRNPDL (BioGRID) [PMID 34728620]; HNRNPF (BioGRID) [PMID 34728620]; HNRNPH1 (BioGRID) [PMID 26760575, 34728620, 35271311]; HNRNPH2 (BioGRID) [PMID 34728620]; HNRNPH3 (BioGRID) [PMID 34728620]; HNRNPK (IntAct/BioGRID/HPRD) [PMID 12183049, 12529443, 19101556, 34728620]; HNRNPL (BioGRID) [PMID 34728620]; HNRNPM (BioGRID) [PMID 34728620]; HNRNPR (IntAct/BioGRID/HPRD) [PMID 12183049, 16169070, 25416956, 31515488, 34728620]; HNRNPU (BioGRID/HPRD) [PMID 11850402, 33961781, 34728620, 35271311, 35831314]; HNRNPUL1 (BioGRID) [PMID 11513728, 34728620]; HNRNPUL2 (BioGRID) [PMID 34728620]; HPRT1 (BioGRID) [PMID 34728620]; HROB (IntAct/BioGRID) [PMID 23455924]; HSCB (IntAct/BioGRID) [PMID 28380382]; HSD17B10 (BioGRID) [PMID 34728620]; HSF2 (IntAct/BioGRID) [PMID 26496610]; HSP90AA1 (BioGRID) [PMID 34728620]; HSP90AB1 (BioGRID) [PMID 34728620].
PRMT1 interacts with HSP90B1 (BioGRID) [PMID 34728620]; HSPA1A (BioGRID) [PMID 34728620]; HSPA1B (BioGRID) [PMID 34728620]; HSPA4 (BioGRID) [PMID 34728620]; HSPA4L (BioGRID) [PMID 34728620]; HSPA5 (BioGRID) [PMID 34728620]; HSPA7 (BioGRID) [PMID 34728620]; HSPA8 (BioGRID) [PMID 34728620]; HSPA9 (BioGRID) [PMID 34728620]; HSPD1 (BioGRID) [PMID 34728620]; HSPH1 (BioGRID) [PMID 34728620, 35831314]; HUWE1 (BioGRID) [PMID 25147182, 34728620]; IARS1 (BioGRID) [PMID 34728620]; IDH3B (IntAct/HPRD) [PMID 16169070]; IFI16 (BioGRID) [PMID 31665637]; IFNAR1 (BioGRID/HPRD) [PMID 9029147]; IGF2BP1 (BioGRID) [PMID 29395067, 34728620]; IGF2BP2 (BioGRID) [PMID 29395067, 34728620]; IGF2BP3 (BioGRID) [PMID 34728620]; IGSF21 (IntAct/BioGRID) [PMID 16169070]; IK (BioGRID) [PMID 34728620]; ILF2 (BioGRID) [PMID 34728620]; ILF3 (IntAct/BioGRID/HPRD) [PMID 10749851, 11850402, 16879614, 34728620, 35271311]; IMPDH2 (BioGRID) [PMID 34728620]; INA (BioGRID) [PMID 34728620].
PRMT1 interacts with IPO8 (BioGRID) [PMID 34728620]; IRS4 (BioGRID) [PMID 34728620]; ITFG1 (BioGRID) [PMID 25437307]; IVNS1ABP (BioGRID) [PMID 34728620]; JAK1 (BioGRID) [PMID 34728620]; JAKMIP1 (BioGRID) [PMID 34728620]; JUN (IntAct) [PMID 25609649]; JUP (BioGRID) [PMID 34728620]; KARS1 (BioGRID) [PMID 34728620]; KAT6A (BioGRID) [PMID 36180891]; KDM1A (BioGRID) [PMID 34619150]; KEAP1 (BioGRID) [PMID 34728620]; KHDRBS1 (IntAct/BioGRID/HPRD) [PMID 10748127, 12529443, 17264152, 17891136, 19596784, 34728620]; KHDRBS2 (BioGRID/HPRD) [PMID 12529443, 17643375]; KHDRBS3 (BioGRID) [PMID 12529443, 34728620]; KHSRP (BioGRID) [PMID 34728620]; KIF11 (BioGRID) [PMID 34728620]; KIF2A (BioGRID) [PMID 34728620]; KIF2C (BioGRID) [PMID 34728620]; KIF5B (BioGRID) [PMID 34728620]; KLF16 (IntAct/BioGRID) [PMID 35140242]; KLF8 (IntAct/BioGRID) [PMID 35140242]; KMT2A (IntAct) [PMID 26766589]; KPNA2 (BioGRID) [PMID 22863883, 34728620, 35831314]; KPNA6 (BioGRID) [PMID 26344197].
PRMT1 interacts with KRR1 (BioGRID) [PMID 34728620]; KRT77 (BioGRID) [PMID 34728620]; L3MBTL2 (BioGRID) [PMID 34728620]; LARP1 (BioGRID) [PMID 34728620]; LARP4 (BioGRID) [PMID 34728620]; LARP4B (BioGRID) [PMID 29395067, 34728620]; LARP7 (BioGRID) [PMID 29845934]; LARS1 (BioGRID) [PMID 34728620]; LDHA (BioGRID) [PMID 34728620]; LDHB (BioGRID) [PMID 34728620]; LGALS9 (BioGRID) [PMID 31995728]; LIMA1 (BioGRID) [PMID 34728620]; LMNA (BioGRID) [PMID 34728620]; LRFN4 (IntAct) [PMID 22677168]; LRIF1 (BioGRID/HPRD) [PMID 16169070]; LRPPRC (BioGRID) [PMID 34728620, 35831314]; LRRFIP1 (BioGRID) [PMID 35831314]; LRRK2 (IntAct) [PMID 31046837]; LSM11 (BioGRID) [PMID 34728620]; LSM12 (BioGRID) [PMID 34728620]; LSM14A (BioGRID) [PMID 29395067, 29510985, 34728620, 35271311]; LSM14B (BioGRID) [PMID 34728620]; LUC7L2 (BioGRID) [PMID 34728620]; LUC7L3 (BioGRID) [PMID 34728620]; LYN (IntAct/BioGRID) [PMID 31980649].
PRMT1 interacts with MAEA (BioGRID) [PMID 34728620]; MAGOH (IntAct/BioGRID) [PMID 23084401]; MAP1B (BioGRID) [PMID 34728620]; MAP3K5 (BioGRID) [PMID 22095282]; MAP3K7 (BioGRID) [PMID 34728620]; MAP4 (BioGRID) [PMID 34728620]; MAP7 (BioGRID) [PMID 34728620]; MAPK6 (BioGRID) [PMID 34728620]; MAPT (IntAct) [PMID 35063084]; MARF1 (BioGRID) [PMID 29395067]; MATR3 (BioGRID) [PMID 34728620]; MBD2 (IntAct/BioGRID) [PMID 16980624, 21653829]; MBP (HPRD) [PMID 4924231]; MCM2 (BioGRID) [PMID 25963833]; MCM3 (BioGRID) [PMID 34728620]; MCM4 (BioGRID) [PMID 22863883]; MCM5 (BioGRID) [PMID 34728620]; MCM7 (BioGRID) [PMID 22863883]; MDH1 (BioGRID) [PMID 34728620]; MDH2 (BioGRID) [PMID 34728620]; MDP1 (BioGRID) [PMID 28675297]; MECOM (IntAct/BioGRID) [PMID 23455924]; MED31 (IntAct/BioGRID/HPRD) [PMID 16169070]; METTL14 (IntAct/BioGRID) [PMID 29507755, 36597993]; METTL3 (IntAct/BioGRID) [PMID 29507755].
PRMT1 interacts with MEX3B (BioGRID) [PMID 29395067]; MGA (BioGRID) [PMID 34728620]; MIR1-1 (BioGRID) [PMID 28431233]; MIR1-2 (BioGRID) [PMID 28431233]; MIR106A (BioGRID) [PMID 28431233]; MIR106B (BioGRID) [PMID 28431233]; MIR107 (BioGRID) [PMID 28431233]; MIR10B (BioGRID) [PMID 28431233]; MIR122 (BioGRID) [PMID 28431233]; MIR128-1 (BioGRID) [PMID 28431233]; MIR138-1 (BioGRID) [PMID 28431233]; MIR141 (BioGRID) [PMID 28431233]; MIR143 (BioGRID) [PMID 28431233]; MIR145 (BioGRID) [PMID 28431233]; MIR155 (BioGRID) [PMID 28431233]; MIR15A (BioGRID) [PMID 28431233]; MIR15B (BioGRID) [PMID 28431233]; MIR16-1 (BioGRID) [PMID 28431233]; MIR16-2 (BioGRID) [PMID 28431233]; MIR17 (BioGRID) [PMID 28431233]; MIR18B (BioGRID) [PMID 28431233]; MIR199A1 (BioGRID) [PMID 28431233]; MIR199A2 (BioGRID) [PMID 28431233]; MIR19A (BioGRID) [PMID 28431233]; MIR19B1 (BioGRID) [PMID 28431233].